Gene set: PWP2
Species: Homo sapiens
Database: Harmonizome dataset Pathway Commons Protein-Protein Interactions
Description: PWP2 periodic tryptophan protein homolog (yeast).  (NCBI Entrez Gene Database, 5822)
Link: http://www.ncbi.nlm.nih.gov/gene/5822
Set type: interacting protein
Association: protein-protein associations from low-throughput or high-throughput protein-protein interaction data
Measurement: association by data aggregation

Genes (166):
MPND TSR1 EED MTHFD1 GTPBP1 PARP1 PPM1G CDK1 CDC5L H4C6 WDR3 UBA2 DIMT1 RNF4 TOM1L1 ABCF1 HDAC2 CWC22 LBR RPS15A FARSB RSL1D1 CTPS1 EIF2S3 EIF5B
RPL35 MMS19 BEND3 USP36 KPNA2 UBC EIF2S1 RPL35A SRSF3 SRSF1 H1-4 RNF2 INTS15 HNRNPA3 STAU1 RNF169 RPS11 SRPK1 EXOSC3 PRKDC KIF2A XRCC5 STK25 SRSF5 EXOSC6
INTS13 POLR3D MRTO4 UTP18 DHX15 SIRT7 GATAD2B IRF2BPL H3C2 SSR1 DDX50 RPL34 DDX17 RPL32 SSRP1 IPO13 ALYREF WDR36 GNL3 RRP1B TARDBP ZC3HAV1 DDX47 RBM39 PSIP1
EBNA1BP2 HDGF HNRNPU HNRNPA2B1 SIN3A RPA1 DHX30 ZBTB33 SHPRH MYBBP1A DDX5 INTS10 PRPF6 DDX41 NOP2 ZNHIT6 SUB1 SLC25A5 LRRC59 HNRNPUL2 PPP6R3 H2BC12 U2AF1 RFC4 DHX9
CHD4 IFRD2 DHX33 KIFC1 EXOSC10 TMPO SNRPD1 SLC25A3 PLAA NUP85 PLOD1 SMC3 RPS23 RPL22 SRSF2 RPL19 RCC2 NUDCD1 ZC3H11A RRP9 XRCC6 SLC38A12 RNF168 H1-10 FBL
INTS12 RFC1 SUMO2 CUL1 SRSF7 EXOSC2 NUCLEOLIN C8orf33 CHLSN HDAC1 BMS1 GNL2 POLDIP3 TOP1 BRIX1 HECW2 RPL17 CUL3 POLRMT SUMO1 ATAD3A GRWD1 EFTUD2 LIN28B WDR5
DDX1 ECPAS FANCI INTS14 SLC3A2 RFC5 TBL3 DDX21 NACA EMD PGAM5 SUPT16H MCM4 CHAMP1 RBBP4 ANKRD52
